UTX 26944678 Chip-Seq JUKART Human
Homo sapiens, Enrichr library ChEA 2022

Study: PMID:26944678
Set type: target genes near binding peaks of a transcription factor in ChIP experiments
Resource: https://maayanlab.cloud/chea3/

Genes (1621):
ZNF580, WNT6, CPT2, PMF1, CUL1, ARHGEF17, INPP5F, RAD21, AGTRAP, PRRT2, TM9SF2, AIG1, RPS8, UBR5, WASF2, DCAF8, TMSB10, SHISA2, TSC22D1, KPTN, TBC1D23, FKBP5, ZNF839, RAD54L, DDX4,
ZNF688, ATP12A, WBP4, PHYH, TNFAIP2, BICD2, RHOH, ABLIM1, ZMPSTE24, TTK, GSTM1, CPT1A, CACNA2D4, SMAD2, MFN2, MAN1A2, RPSA, TIFA, GNA15, TGFB1I1, UBE2I, VAMP2, INO80, UHRF1, PYHIN1,
MKNK1, ZNF595, AFF1, POGZ, TPI1, XPNPEP2, WDR82, KIAA1217, ARHGEF19, TRIM33, APOL3, MKRN3, NT5M, CORO6, CBY3, TBL1XR1, PLEK, SIRT1, RAB4B, PINK1, MEF2D, TRAPPC5, TFAM, TAF4, GFI1,
SGK1, LST1, SORT1, SOCS2, CSRNP1, BCR, LDLR, CHEK1, ZNF267, MORF4L2, FLYWCH2, DDI2, SLC25A23, TRIM41, IGFALS, TESK2, DDIT3, TIGD5, PGLS, ACY3, EVL, PSMC4, TFAP2E, VPS26B, SBF1,
S100A4, TTC39C, REPIN1, LRCH4, RPRD2, WDR89, SYT7, TRAPPC9, TOR1AIP1, COMMD5, SOD1, SELPLG, PYGM, CAMK2D, RCSD1, SIPA1, SERBP1, POU3F3, PRDM1, GSR, INSC, NEK1, MAX, ARMC7, MIDN,
RIC8A, EEF1A1, GPR68, PMVK, HKDC1, PLSCR2, ARID2, TRIB2, ROPN1L, MPPE1, CHMP2A, SOX4, HOXA7, DRC10, DUSP7, CTR9, AKIRIN1, AVP, TARDBP, NEIL1, CDKN2C, HNRNPUL1, ZRANB2, BCL9L, DUSP2,
GPR65, SDF4, GCLC, SART1, HPSE, CHMP4A, LIN9, LOC728743, RAB3GAP1, PFN1, PRKAB1, RAB24, STXBP5, PEF1, KANK1, DDAH2, CDCA7, PLEKHG4, PRKACG, ZYX, ABHD12B, PSMB10, RDH5, PBX1, PPP1R15B,
DPEP3, AK7, CDT1, MSL2, TPSAB1, MSH5, DHRS13, CSNK1G3, PDE3B, MDM4, INTS6, SMU1, ZNF764, MUC1, CEP68, EIF5A, MXRA7, STX5, SLC5A3, HNRNPA3, STX6, CHD2, PER3, CYFIP2, CD3D,
CHD8, USP44, ATP2A3, ECT2, TTC24, GLIPR2, FADS2, ZC3H4, DEPDC5, SLC35D1, GTF3C2, ACYP2, TXNRD2, CROCC, INSIG1, GLG1, HNRNPA0, USP47, DCT, PITPNA, WAC, STMN3, ARID3B, GGPS1, BIN2,
FNBP4, ENPP5, PPIAL4G, CD1C, MRPL51, WDR47, RFX5, REXO1, CASC3, CCDC15, ZAP70, MAP2K1, KDM4A, SIX5, CYP2R1, FBXL5, DMWD, EIF3B, CLDN12, RETNLB, HBEGF, TMEM222, DHRS3, F2RL2, SLC25A10,
MICA, NDFIP1, UNC13B, SRP54, MMP9, TNFRSF10A, LRIG1, POLR3E, FLNC, DHRS12, ZCCHC17, MED8, SIRPG, MAML3, CYLD, RER1, LAT, NCR2, IP6K1, FLNA, ALG3, E2F1, VWA2, SCRN1, AP2A2,
SERTAD3, SLC25A17, RAE1, IL10, KCNH2, ADCY7, SIGLEC9, SLC7A5, RBBP5, ATG16L2, ENO3, TNFRSF13B, CCM2, FBLN2, FAS, UCP2, ZNF579, RAB37, EXOSC9, ARL5C, PHF13, PAQR4, ARRB2, CSRNP2, CD79A,
ATP11B, VSIG8, IFIT3, SLC5A9, CHURC1, TMPRSS13, ISL2, RBM42, RUMY4, TK2, NECAP2, FOXD2, FARP2, RNASE4, NFATC2IP, ZNF219, LCK, CCDC88C, LRRC41, STAT2, WDR74, UNK, EMILIN1, DNTT, PHPT1,
LTBP3, UFC1, RRAGC, MRPS15, SCAMP3, KCNA3, HNRNPU, FBRSL1, MAMSTR, EXT1, GUK1, RPL11, RGS18, NXN, GPR84, AMPD3, ADPGK, ATP11A, LMO1, ZBTB35, ACAP3, IL32, TBC1D10A, CAPRIN1, NDST2,
AKNAD1, TUBA8, EDEM1, JARID2, NAPA, GADD45B, NDUFC2, OR52W1, SRP9, ANKRD13B, FMNL1, RBM4B, UNC93B1, ALOXE3, ZNF821, CDK9, GNAI2, TATDN2, ADAMTSL5, RPS16, TIMM22, MTF1, PIK3CA, EMP3, IRF2BP1,
NLRP3, CHCHD10, MYL12B, OR10P1, SATB1, ASB2, LGR5, GATA2, TLE2, BAZ2A, AXIN2, ASPSCR1, PIM3, TIGD3, UBE2V1, ZNF775, FASLG, SP1, UBXN6, SLC35E1, S100A5, HMGA1, SPN, AVPR2, FHAD1,
SYTL3, CDK11A, HDAC1, BTBD19, MAD2L1BP, COL9A2, EFNB2, AGAP2, CDC14A, RAB8B, RHOF, SLC35B1, SLC39A11, EPHX2, BMS1, DCTN4, ZDHHC13, DTHD1, SLC12A6, NET1, MMS19, CALR, IGLL1, TP53, KPNB1,
FAM168A, FIBP, DUSP10, GNAS, ZNF687, TBC1D10C, ACAP1, ADD1, RAB35, SPHK2, ATF4, RHOG, NASP, SMARCA2, DENND1A, LRRC1, POLG, HCN2, AKAP4, FYCO1, NHLRC2, GRK6, IFNB1, MORN3, CD3E,
MRPL20, MBD5, HOXC4, TNFSF9, ZNF768, PGD, ORAI2, GIMAP4, ZNF367, ANKRD13D, GGA1, ANO8, IL19, ARHGEF2, CD2BP2, XAF1, CCDC9, ADNP, WDTC1, MED13, MAP1LC3B, SRC, MRPS26, MAP3K8, FAM117B,
FCRLB, CUL2, PGP, SSH2, RPA3, NCAM1, SGMS1, HIPK1, ALOX5AP, CD69, CCND2, LENG1, BCHE, LUC7L2, EFNA3, PPP1R9B, FTH1, SESN2, ARID5A, ANKRD11, STK38L, SLC23A1, PER1, CELF3, CACYBP,
SLC39A10, FXYD2, CRYGC, RABEPK, SPNS3, ZNF518A, EVI2B, PNRC2, XPC, RCOR3, TRAFD1, ZFYVE21, NPHP4, FCHSD2, ADA, WDR6, SP3, OSBPL9, EIF4G3, RNF44, ADAM29, ZBED4, NTN3, SFT2D3, CNIH2,
RPL5, APRT, ARHGDIB, LRFN4, ERCC1, COMMD6, SSX2IP, MXRA8, NADK, MUS81, ZDHHC5, KDM6B, SYVN1, TNPO2, FOXC2, PDP1, NOMO3, ETS1, PLAC8, AAK1, TOB1, CCDC97, F2R, TRAPPC3, PSMA6,
IRF2BP2, ZNF691, ULK1, SPDYE1, SNAPC4, RERE, ZSWIM4, SASH3, HMBS, ZP1, SH2D1A, CDK19, FAM167B, GSTO2, HAP1, TLE3, CORO7, NIN, POLR3B, DEGS1, PATL2, FAM169A, RPS26, HTR5A, VAT1,
KIAA0232, KCNN1, SYCE2, BCLAF1, PROZ, MBD1, GGA2, FDPS, ADAT1, TACR2, MIIP, FAM186B, SLC38A2, DPEP1, PHF12, YBX1, MYEOV, ARHGDIA, ERGIC1, ATP1B3, CD96, AHSG, ZIM3, YTHDF2, AVPI1,
CCND3, SLC39A1, SHANK1, TIPE2, NUP88, CLIP3, ITGAE, SLC26A6, SMC2, ZDHHC24, ANXA1, SAR1A, GOLPH3L, EHBP1, MAP2K3, SERPINH1, ZBTB7A, PANK1, DENND2D, TM4SF20, SUN2, OSBPL8, GATA3, MRPS23, RSPH6A,
MGAT5, KIF21B, AHDC1, CAP1, LGMN, CEBPB, PAIP1, TNFRSF14, SMARCB1, SLC16A1, TRIM7, VEZF1, LRRC27, RUMY2, GAPDH, CD63, TLCD1, DDX56, GTF2B, SLC22A2, CELA1, CH25H, RCC2, BCL9, ADORA2A,
TTC9B, SPG7, PRPF38A, TAF8, BAHCC1, HSP90AB1, TM7SF2, MYO1A, ADAD2, CCDC78, TSHR, HEMK1, KDM5B, DOK2, CAPG, PDP2, UBAC2, CDK6, HMGN4, SF3A3, FLT1, USP15, AMN1, ZFP36L1, MFAP4,
XKR7, NAIF1, RAD54L2, SLC6A3, VIM, ADAT3, RBM38, RHOC, ZNF33B, SYCP2, MAPKAPK5, PPP1R3F, SAXO6, SLC48A1, SFN, CHD3, PRPF40B, ZMYM2, DPYSL2, FAM76A, ZNF175, TCF7, PDE4B, SCGB1C1, MED18,
STK16, RCC1, MYNN, IFI16, GPR158, SIT1, RAPGEF6, NFE2L2, PTPN7, USP25, CHRNA3, INPP4A, ZNF689, ETV2, NINJ1, ATXN3, ZDHHC7, E2F3, TAF13, P2RX7, SERTAD2, DNAJB4, ID3, ISG15, CAPS2,
SAP18, ZNF668, PIK3R3, EHBP1L1, MAP7D1, ZNF77, GALE, ADIPOR2, CYP2C19, APOLD1, ANKRD44, CCR2, CHD1, HEPN1, ZNRF2, ING1, HCST, ENSA, PLEKHO1, ACTN1, CD1B, PNKP, CD47, GNG2, GPR17,
UBXN10, S100A11, TRIM47, CCDC150, ESYT1, CD248, LAIR1, SLC19A2, ZBTB25, LIN54, EEA1, CD200R1L, DCDC2, TRAF3IP3, ARID1A, HES7, TRPV2, HCRT, KCTD7, CD46, BCL3, ISCU, MPND, GKN1, QPRT,
GFM1, AGPAT1, HSPA6, FIGNL2, CPA2, CLEC4A, KLHL36, CLSTN3, KSR1, SCARB2, THOC2, LRFN3, P2RX1, PRKD2, ADAMTS19, OGN, ANXA9, SLC25A22, ATXN7L1, MYO18B, CRLS1, SSBP3, ID1, API5, MGAM,
SOX17, GUCY2D, SUSD1, XPO1, MYL4, ITPRIP, MTHFSD, HNRNPL, ZNF644, FBXL22, S100B, C2CD2L, ARHGEF12, MEF2B, PARK7, UIMC1, INTS7, NPPB, IMPDH2, BCL11B, TTF2, ACTR1A, OSBPL5, TXNL4A, GZMA,
IER2, TRIB1, ZNF426, LCP2, PITPNM1, HNRNPF, MOV10, DDOST, NR1D1, ABHD14A, TRAT1, FOXB1, RASAL3, RPL10A, EEIG2, ANKS6, KLF12, LRRC14, SNTB2, RNF13, ZNF791, RPS6KA1, CCNL1, AURKAIP1, TMX4,
EGR1, ZFPM1, KIR3DL2, EVPL, DAPK3, ELOVL1, SLC2A6, BRD2, PTMA, ZNF652, TTC16, MRPL11, LPAR6, MTHFD1L, NIPAL3, CD37, VSX1, TNNI3, DPF3, LEPROTL1, NFYC, FASN, TSSC4, CMTM1, KREMEN1,
IGSF8, NOTCH2, PSMA1, TXK, ZBTB8A, MEAF6, KHDRBS1, BEND3, WDR11, INTS4, UBTF, HECTD2, PPP4R2, RGS3, DOT1L, ITFG2, CETP, POLR2J2, SKI, MCRS1, ACP2, SHC4, CREB3, TIMM13, RS1,
LYSMD1, CAPZA1, CORO1A, RELA, KLF6, ACTG1, UCK2, ZNF563, ZNF414, MYH9, FBXO33, SOCS7, SEC23A, TCF3, ERF, RNF121, MMP23B, CYP2E1, LGALS3BP, KRT1, SLC16A6, TBC1D10B, NFATC3, ARPC2, EPHA1,
MEIS2, MPG, FBXO5, HDAC7, IL10RB, CDH15, ZBTB7B, OR52E6, FAM133B, RNF149, GZMK, SH3BGRL3, ATXN2L, ACSF3, ARHGAP4, AIP, TRAK2, CCL1, HSD17B4, CHD4, CIB1, RNF6, KLC1, PDLIM1, GMEB2,
SLC44A2, LASP1, TNFSF4, CTDP1, HNRNPK, ANP32E, CPA4, ARSG, AHCYL1, NFATC4, PTK2, POLM, ACOT7, LEF1, ZDHHC23, E2F2, FTL, TXNRD1, BOLA1, ARL6IP6, SAP25, PNRC1, KLHL21, CPEB1, SFTPD,
PTPN6, IL16, ZNF683, MYADM, FUS, RBM15, ORAI1, CDC42BPG, AMDHD1, XYLT1, RPS19BP1, PVRIG, POLR2A, CDK2AP2, CTH, PCDH10, ROGDI, TMEM45B, PROK2, GOLGA4, FBXL15, TMTC4, CHST12, IL17RA, BTF3L4,
GNG3, ZNF18, LTB4R, KCNN3, IRF8, KLHDC9, RPS23, IGSF6, MTA2, SP4, F2RL3, RFX7, CLPP, PTGDR, GLUL, TRIP12, NOVA1, POLR3GL, SLMAP, ELOVL6, SAMD13, WNK1, STATH, SERPINA1, REEP3,
NLK, HMGCL, AGBL5, TIMM17A, PI4KB, LAIR2, POLG2, TNFRSF1A, COXFA4L2, RGS2, TMEM42, GZF1, ICAM2, TOP2B, TMEM72, ITGA5, CALM1, RAP1B, BST2, SPRED1, SETD1A, GADD45A, RPL36, PBX3, SIGLEC10,
MAP1LC3B2, GRK5, STAT6, CASP8, SLC31A2, MLLT10, ANKMY2, RNASET2, SPMAP2, ZC3HAV1, AURKC, MACF1, GABPB2, RAB1B, PSMA3, PLAUR, PAFAH2, PCBP2, SLC1A5, DDB1, TBX19, VPS45, EIF4G2, PDGFC, TSLIG1,
ARHGAP12, SBF2, ZFP36, FOXJ2, NOMO2, TMCC2, NUDT8, ST3GAL3, N4BP3, MLEC, CNR2, SH3BP5, ZNF263, ZNF19, ELK4, RSU1, SEH1L, MSN, FKBP2, RTN4, PEBP1, HIVEP2, MCL1, RNF213, NFATC1,
KIF1B, MAGI3, ASH1L, MLXIP, NFIA, LCP1, ZC3H12A, P2RY11, HMOX1, SUPT4H1, MTDH, ETV3, MCOLN3, NBPF15, BAZ1B, MAT2B, LIG4, BID, RRBP1, STIP1, DDX59, CHI3L2, FASTKD4, FLT3LG, MBP,
TXLNA, LNPEP, ENTPD4, CGN, PA2G4, MTOR, PRCP, LIN28A, SOX11, SCN7A, ITGB2, MBD6, SOAT1, PTPRU, PRIM2, CCDC51, UBE2C, SFXN2, DENND4B, SUSD3, HERPUD1, CSTF2T, GNPDA1, LAMA3, THRAP3,
CSNK1G2, DDX3X, CLCA1, ARHGAP31, GYPC, INTS1, PPM1B, GADL1, ZNF524, MSH4, TIPE1, ITM2C, HSH2D, SURF4, NUP153, RNASEH2B, ZKSCAN2, RORC, CDH24, FKBP1A, GATAD1, TSEN54, EIF4EBP3, KCNQ1, RNF168,
POLD3, CHST13, ADCY4, NR1D2, DNAJC11, ALDOA, SLC11A2, SYNC, SEMA4D, DCAF11, MLLT6, CD300A, WDSUB1, OAZ1, KRT10, FOXJ3, GAS2L1, FAM53B, CDK17, NFKB2, FRMD5, JOSD1, LY9, ST6GALNAC6, OR4D1,
TMBIM4, LDHD, ZNF692, TTC13, NAB2, DGKA, SLC9A1, ECE1, UBC, ADARB1, ITGA6, NACA, NOTCH3, SLC38A8, BAZ1A, SNRPD3, STK24, BIRC3, QSOX1, ZNF653, GP6, EFHD2, NUCB2, CYP8B1, FBXO42,
FERMT3, CTDSP1, USP34, RASA3, AMBRA1, IL17RD, PRR12, PLXDC1, GSTP1, AGPAT3, PDGFRB, BCAS3, RAC2, MAPKAPK3, TJP1, SMG1, PIGV, ZNF516, SAMD4A, CFLAR, GOSR2, ARF3, PMP22, PIK3C2B, ELAVL3,
GFRA4, SEC14L2, SHE, IRX5, FOXN3, RUMY1, HAGHL, HEXIM1, TPM4, LZTS2, ATXN7L3, RNF157, CLK3, C1QTNF6, MTHFR, PSIP1, CLASP1, SACM1L, CCL27, RRAS, RPN1, TNIK, ENO1, MZF1, FNTB,
ABTB2, ZNF669, DBP, AMPD2, KCNAB2, STRA6, TMEM52, PRDX6, ASNSD1, CCDC28B, SLC25A45, IL6R, LYPLA2, TXNDC15, EXOC1, OSBPL3, FCHO1, SNAP23, FOXO3, RNF19B, PHLDB2, GCHFR, RNASE2, NKIRAS1, ADD3,
RABGGTB, YWHAZ, DPP9, THEMIS, HIRIP3, DDX20, EPOR, RGL4, FLI1, ZNF784, TTC9C, HECTD1, LIMD2, TNFRSF4, CTTNBP2NL, PDLIM2, FLAD1, UCK1, OCIAD1, SHISA5, FAM111A, ZBTB41, COG1, IL17RE, NANOS3,
CBX4, CLNS1A, ADM, YPEL4, MAP1A, MFF, LPAR5, LYST, CNOT6L, ADPRHL1, CD82, SSRP1, CYP51A1, LYL1, PHF21A, PRKAB2, GTF2A1, AKTIP, CCT3, NSFL1C, LSM5, SIN3A, UBIAD1, RBM17, SLC37A1,
PDE4A, UROS, EPS8L1, PDGFB, GTF2IRD1, KEAP1, HOOK2, GRHL3, SH3GLB1, ESYT2, TFAP4, SPSB2, SLC43A3, CDHR2, SUCLG2, BBC3, MLNR, NRN1, MUL1, RPS27, SLC30A1, SYNRG, PAFAH1B2, ZNF593, HDAC11,
SRL, CELF2, IL1R2, SLC2A3, RNF39, INPP5A, PSMA5, PEX11B, SHF, IL31RA, MUTYH, PRDM7, TNFRSF10D, PCSK4, CNST, NKD1, ZNF22, SPINK2, CCDC33, CRIP1, ACADM, PDAP1, CD44, RPS6KA5, TRABD,
B4GALT1, MRPL14, PITPNM2, VWA3B, RPL26, PTP4A2, LCE3A, CD1A, MPHOSPH9, LRRFIP2, ARHGAP30, ASCL2, NUP62, LYRM1, RPS21, BRDT, GGT1, DEPDC7, PDCD1, EXOSC7, SLC25A39, VPS37B, PDE4DIP, ATPAF2, PTTG1IP,
RGMB, C4BPB, PTGER2, IVNS1ABP, FAM177A1, CTSW, PCNP, CCDC106, UCP3, TARS2, KCNC3, PNPLA2, JUN, ABCA7, ZSCAN20, PGAM2, EZH2, MSTO1, NMT2, DDX42, R3HCC1, PAPSS2, BSCL2, LRP8, HSPA8,
B3GNT3, GMCL1, TTC28, OR10T2, ADAR, RPA2, NARF, PTPRN, MTA3, MAGIX, STX1A, ZBTB40, MAP3K1, MLLT3, LIME1, ZNF384, MGAT4A, HES4, PEX14, NUP210, HES1, PTPN21, HYAL2, RNF166, EMID1,
ATAD3A, CST5, ST8SIA4, JUNB, RANGRF, OR4K15, PPP3CB, CBR4, SLC26A11, GGN, CSTA, STMN1, HNRNPA1, SRRD, IGFBP7, FAM76B, TRAF5, ZBTB12, TNK2, MARCKSL1, PGLYRP4, DCPS, LSM4, IDI1, STK40,
IGF2BP3, FAM53C, KRABD2, PLCG1, MCHR1, HDAC4, GPR55, TMEM69, TM2D1, IKBKE, NMNAT1, PRDX5, LAPTM5, ETV6, ACTB, UPB1, RAB43, TDP1, USP9X, KLF13, NR4A1, CLDN9, TM7SF3, CXCR4, EIF2AK4,
S100P, RNF167, CLIC4, ATP6V0A1, ARHGEF1, MRTO4, ARID3A, CYB5R5, EIF1, CLCN3, PLXNB2, LRRFIP1, TPRG1L, KLF7, IGF1, LMO4, CFL1, SSR2, B4GALT6, PAG1, POMT1, UBE2J1, NFE2, GLB1L3, KLHL27,
GPSM3, SLC16A3, TSKU, DHRS4L2, EPB41, KIF7, SNX22, HMGN2, KIF14, PKIG, NFRKB, SYT12, PABPN1, SBK1, ADAM20, PRKCQ, FOXN1, ORMDL3, GPR150, CXXC4, ZBTB17, TNNT1, GSTZ1, ZC3H11A, MAP3K5,
SIVA1, PSMB3, FBXL14, KIAA1958, ADH1C, SLC33A2, ATF1, CSK, PRDX3, NLRC3, RAB18, PTPRCAP, CDA, CLCNKB, PLIN3, SNX20, ATP8A1, CDC7, MYL6, VASP, CAMTA1, ADAMTS1, CATSPER3, APOBEC2, IL23R,
BIRC2, ATP1B1, NPPA, LGALS1, SRRM2, CREB3L4, RPLP1, PIP5KL1, TTF1, CR2, ATP2B4, ECSCR, MGAT3, STK17B, H6PD, ARL8A, CTSD, RAP1GAP2, SRCAP, NUCKS1, FPGS
